microRNA set: negative regulation of macroautophagy (GO:0016242)
Species: Rattus norvegicus
Database: miEAA, GO Annotations indirect mature

microRNAs (6):
rno-let-7a-5p, rno-let-7d-5p, rno-let-7e-5p, rno-miR-145-5p, rno-miR-29b-1-5p, rno-miR-494-3p
